co-receptor binding (GO:0039706)
Homo sapiens, miEAA, GO Annotations indirect mature

microRNAs (138):
- hsa-miR-132-3p
- hsa-miR-526b-3p
- hsa-let-7i-5p
- hsa-miR-7155-5p
- hsa-miR-27a-3p
- hsa-miR-2392
- hsa-miR-335-5p
- hsa-miR-5088-3p
- hsa-miR-491-5p
- hsa-miR-6756-5p
- hsa-miR-29a-5p
- hsa-miR-4511
- hsa-miR-152-3p
- hsa-miR-761
- hsa-miR-548d-3p
- hsa-miR-3120-3p
- hsa-miR-372-3p
- hsa-miR-2682-3p
- hsa-miR-6771-3p
- hsa-miR-190a-3p
- hsa-miR-218-5p
- hsa-miR-548z
- hsa-miR-6887-3p
- hsa-miR-4263
- hsa-miR-3177-5p
- hsa-miR-505-3p
- hsa-miR-20b-5p
- hsa-miR-6515-3p
- hsa-miR-3619-5p
- hsa-miR-548t-3p
- hsa-miR-95-5p
- hsa-miR-3609
- hsa-miR-4684-5p
- hsa-miR-4463
- hsa-miR-519d-3p
- hsa-miR-106b-3p
- hsa-miR-548ap-3p
- hsa-miR-371a-3p
- hsa-miR-548ac
- hsa-miR-4685-3p
- hsa-miR-450a-1-3p
- hsa-miR-32-5p
- hsa-miR-942-5p
- hsa-miR-2355-5p
- hsa-miR-6737-5p
- hsa-miR-205-5p
- hsa-miR-6877-3p
- hsa-miR-125b-5p
- hsa-miR-128-1-5p
- hsa-miR-4690-5p
- hsa-miR-4287
- hsa-miR-5011-5p
- hsa-miR-101-3p
- hsa-miR-26b-5p
- hsa-miR-548h-3p
- hsa-miR-6790-3p
- hsa-miR-93-5p
- hsa-miR-200c-3p
- hsa-miR-640
- hsa-miR-4749-3p
- hsa-miR-6878-3p
- hsa-miR-6739-5p
- hsa-miR-1277-5p
- hsa-miR-6819-3p
- hsa-miR-106a-5p
- hsa-miR-6793-3p
- hsa-miR-590-3p
- hsa-miR-320a-3p
- hsa-miR-92b-3p
- hsa-miR-520f-5p
- hsa-miR-877-3p
- hsa-miR-1260b
- hsa-miR-576-5p
- hsa-miR-3153
- hsa-miR-16-5p
- hsa-miR-128-3p
- hsa-miR-3924
- hsa-miR-4537
- hsa-miR-3679-3p
- hsa-miR-15a-5p
- hsa-miR-484
- hsa-miR-373-3p
- hsa-miR-9-5p
- hsa-miR-519e-5p
- hsa-miR-6892-3p
- hsa-miR-181a-5p
- hsa-miR-6747-5p
- hsa-miR-17-5p
- hsa-let-7c-3p
- hsa-miR-6821-3p
- hsa-miR-548bb-3p
- hsa-miR-25-3p
- hsa-miR-4799-5p
- hsa-miR-6781-3p
- hsa-miR-2276-5p
- hsa-miR-200a-3p
- hsa-miR-6734-3p
- hsa-miR-582-5p
- hsa-miR-1976
- hsa-miR-501-5p
- hsa-miR-608
- hsa-miR-6848-3p
- hsa-miR-31-5p
- hsa-miR-4775
- hsa-miR-183-5p
- hsa-miR-548ah-5p
- hsa-miR-4801
- hsa-miR-221-3p
- hsa-miR-342-5p
- hsa-miR-548aa
- hsa-miR-200b-3p
- hsa-miR-4664-5p
- hsa-miR-1193
- hsa-miR-4789-5p
- hsa-miR-6766-5p
- hsa-miR-378a-5p
- hsa-miR-106b-5p
- hsa-miR-103a-3p
- hsa-miR-5694
- hsa-miR-29a-3p
- hsa-miR-20a-5p
- hsa-miR-4704-3p
- hsa-miR-548as-3p
- hsa-miR-6733-5p
- hsa-miR-18a-5p
- hsa-miR-642a-5p
- hsa-miR-6819-5p
- hsa-miR-4651
- hsa-miR-1-3p
- hsa-miR-511-3p
- hsa-miR-515-5p
- hsa-miR-493-3p
- hsa-miR-6843-3p
- hsa-miR-222-3p
- hsa-miR-214-3p
- hsa-miR-4731-3p
- hsa-miR-582-3p
- hsa-miR-6812-5p
